Curated gene-disease associations, DisGeNET
Organism: Homo sapiens

MUSCULAR DYSTROPHY-DYSTROGLYCANOPATHY (CONGENITAL WITH BRAIN AND EYE ANOMALIES), TYPE A, 6: LARGE1
MUSCULAR DYSTROPHY-DYSTROGLYCANOPATHY (CONGENITAL WITH BRAIN AND EYE ANOMALIES), TYPE A, 7: CRPPA
MUSCULAR DYSTROPHY-DYSTROGLYCANOPATHY (CONGENITAL WITH BRAIN AND EYE ANOMALIES), TYPE A, 8: POMGNT2
MUSCULAR DYSTROPHY-DYSTROGLYCANOPATHY (CONGENITAL WITH BRAIN AND EYE ANOMALIES), TYPE A, 9: DAG1
MUSCULAR DYSTROPHY-DYSTROGLYCANOPATHY (CONGENITAL WITH MENTAL RETARDATION), TYPE B, 1: POMT1
MUSCULAR DYSTROPHY-DYSTROGLYCANOPATHY (CONGENITAL WITH MENTAL RETARDATION), TYPE B, 14: GMPPB
MUSCULAR DYSTROPHY-DYSTROGLYCANOPATHY (CONGENITAL WITH MENTAL RETARDATION), TYPE B, 2: POMT2
MUSCULAR DYSTROPHY-DYSTROGLYCANOPATHY (CONGENITAL WITH MENTAL RETARDATION), TYPE B, 3: POMGNT1
MUSCULAR DYSTROPHY-DYSTROGLYCANOPATHY (CONGENITAL WITHOUT MENTAL RETARDATION), TYPE B, 4: FKTN
MUSCULAR DYSTROPHY-DYSTROGLYCANOPATHY (LIMB-GIRDLE), TYPE C, 12: POMK
MUSCULAR DYSTROPHY-DYSTROGLYCANOPATHY (LIMB-GIRDLE), TYPE C, 14: GMPPB
MUSCULAR DYSTROPHY-DYSTROGLYCANOPATHY (LIMB-GIRDLE), TYPE C, 2: POMT2
MUSCULAR DYSTROPHY-DYSTROGLYCANOPATHY (LIMB-GIRDLE), TYPE C, 3: POMGNT1
MUSCULAR DYSTROPHY-DYSTROGLYCANOPATHY (LIMB-GIRDLE), TYPE C, 7: CRPPA
MUSCULAR DYSTROPHY-DYSTROGLYCANOPATHY (LIMB-GIRDLE), TYPE C, 8: POMGNT2
MUSCULAR DYSTROPHY-DYSTROGLYCANOPATHY (LIMB-GIRDLE), TYPE C, 9: DAG1
MYASTHENIA, FAMILIAL INFANTILE, 1: CHRNE
MYASTHENIC SYNDROME, CONGENITAL, 11, ASSOCIATED WITH ACETYLCHOLINE RECEPTOR DEFICIENCY: RAPSN
MYASTHENIC SYNDROME, CONGENITAL, 12: GFPT1
MYASTHENIC SYNDROME, CONGENITAL, 13: DPAGT1
MYASTHENIC SYNDROME, CONGENITAL, 14: ALG2
MYASTHENIC SYNDROME, CONGENITAL, 15: ALG14
MYASTHENIC SYNDROME, CONGENITAL, 16: SCN4A
MYASTHENIC SYNDROME, CONGENITAL, 17: LRP4
MYASTHENIC SYNDROME, CONGENITAL, 18: SNAP25
MYASTHENIC SYNDROME, CONGENITAL, 19: COL13A1
MYASTHENIC SYNDROME, CONGENITAL, 1B, FAST-CHANNEL: CHRNA1
MYASTHENIC SYNDROME, CONGENITAL, 20, PRESYNAPTIC: SLC5A7
MYASTHENIC SYNDROME, CONGENITAL, 21, PRESYNAPTIC: SLC18A3
MYASTHENIC SYNDROME, CONGENITAL, 22: PREPL
MYASTHENIC SYNDROME, CONGENITAL, 23, PRESYNAPTIC: SLC25A1
MYASTHENIC SYNDROME, CONGENITAL, 24, PRESYNAPTIC: MYO9A
MYASTHENIC SYNDROME, CONGENITAL, 2A, SLOW-CHANNEL: CHRNB1
MYASTHENIC SYNDROME, CONGENITAL, 2C, ASSOCIATED WITH ACETYLCHOLINE RECEPTOR DEFICIENCY: CHRNB1
MYASTHENIC SYNDROME, CONGENITAL, 3A, SLOW-CHANNEL: CHRND
MYASTHENIC SYNDROME, CONGENITAL, 3B, FAST-CHANNEL: CHRND
MYASTHENIC SYNDROME, CONGENITAL, 3C, ASSOCIATED WITH ACETYLCHOLINE RECEPTOR DEFICIENCY: CHRND
MYASTHENIC SYNDROME, CONGENITAL, 4A, SLOW-CHANNEL: CHRNE
MYASTHENIC SYNDROME, CONGENITAL, 4B, FAST-CHANNEL: CHRNE
MYASTHENIC SYNDROME, CONGENITAL, 7, PRESYNAPTIC: SYT2
